# pheophorbide a oxygenase activity

Organism: Arabidopsis thaliana
Source: Gene Ontology annotations
Aspect: molecular function
Evidence codes: IBA biological aspect of ancestor; IDA direct assay; IEA electronic annotation

Catalysis of the reaction: pheophorbide a + 2 reduced [2Fe-2S]-[ferredoxin] + O2 + 2 H(+) = red chlorophyll catabolite + 2 oxidized [2Fe-2S]-[ferredoxin].

Genes annotated directly (1):
- ACD1 (Pheophorbide a oxygenase family protein with Rieske 2Fe-2S domain-containing protein): enables, IDA PMID:14657372; IEA; IBA

Identifier: GO:0032441
Parent terms: is a oxidoreductase activity, acting on paired donors, with incorporation or reduction of molecular oxygen, reduced iron-sulfur protein as one donor, and incorporation of one atom of oxygen
